Organism: Homo sapiens
Source: Probes & Drugs

Targets (6):
- AURKA (aurora kinase A): inhibitor; biochemical pActivity 8.52
- AURKB (aurora kinase B): inhibitor; biochemical pActivity 8.52
- JAK2 (Janus kinase 2): inhibitor; biochemical pActivity 8.92
- JAK3 (Janus kinase 3): inhibitor; biochemical pActivity 8.96
- RPS6KA6 (ribosomal protein S6 kinase A6): inhibitor; biochemical pActivity 7.76
- STK17A (serine/threonine kinase 17a): inhibitor; biochemical pActivity 8.0

Compound: AT9283
